microRNA set: embryonic organ morphogenesis
Species: Mus musculus
Database: miEAA, miRPathDB GO Biological process mature

microRNAs (5):
mmu-miR-1964-5p mmu-miR-574-5p mmu-miR-3473b mmu-miR-762 mmu-miR-713
